Compounds and their targets, Probes & Drugs
Organism: Homo sapiens

FD6: ADCY5 (activator)
NSC141848: ADCY5 (biochemical pActivity 4.82); ADORA1 (biochemical pActivity 4.63); AMPC (biochemical pActivity 5.35)
PD059748: ADCY5 (biochemical pActivity 5.34)
PD178625: ADCY5 (biochemical pActivity 6.6); GCGR (biochemical pActivity 8.64)
NPS ALX Compound 4a: ADCY5 (biochemical pActivity 8.14); HTR6 (biochemical pActivity 9.15; cellular pActivity 9.7)
PD129891: ADCY5 (cellular pActivity 4.11)
KKL-40: ADCY8 (cellular pActivity 4.54); ADCY1 (cellular pActivity 5.3)
GDP[S]: ADCYAP1 (biochemical pActivity 6.47)
GTP[S]: ADCYAP1 (biochemical pActivity 7.4)
PACAP-27: ADCYAP1R1 (agonist; biochemical pActivity 8.5); VIPR1 (agonist; biochemical pActivity 8.35); VIPR2 (agonist; biochemical pActivity 7.85)
BAY 2686013: ADCYAP1R1 (antagonist; cellular pActivity 4.72)
PD086006: ADCYAP1R1 (biochemical pActivity 9.76; cellular pActivity 8.44); VIPR1 (biochemical pActivity 10.3; cellular pActivity 10.4)
GCGR antagonist 2: ADCYAP1R1 (cellular pActivity 7.14); GCGR (biochemical pActivity 8.64; cellular pActivity 8.64)
PD079017: ADCYAP1R1 (cellular pActivity 8.25); VIPR1 (cellular pActivity 8.23); VIPR2 (cellular pActivity 7.99)
PD070412: ADCYAP1R1 (cellular pActivity 8.3)
PA-8: ADCYAP1R1 (cellular pActivity 8.83)
PA-9: ADCYAP1R1 (cellular pActivity 9.74)
PD166250: ADCYAP1R1 (cellular pActivity 9.96)
phosphatidylserine: ADGRB1 (agonist)
AJ-292: ADGRL2 (antagonist; biochemical pActivity 7.68)
Cpad: ADH1A (biochemical pActivity 4.68); GLUD1 (biochemical pActivity 4.3)
PD119890: ADH1B (biochemical pActivity 5.26); ADH7 (biochemical pActivity 4.68); ADH1A (biochemical pActivity 5.25)
N-Cyclopentyl-N-Cyclobutylformamide: ADH1C (biochemical pActivity 4.33); ADH1A (biochemical pActivity 6.44)
PD119894: ADH4 (biochemical pActivity 4.02); ADH1C (biochemical pActivity 5.34); ADH1A (biochemical pActivity 6.06)
N-6022: ADH5 (inhibitor; biochemical pActivity 7.7; drug target); CYP2C19 (biochemical pActivity 6.11); CBR1 (inhibitor)
CAVOSONSTAT: ADH5 (inhibitor; drug target)
AdipoRon: ADIPOR1 (biochemical pActivity 5.75); ADIPOR2 (biochemical pActivity 5.51)
Clitocine: ADK (biochemical pActivity 5.6; cellular pActivity 4.58)
PD218467: ADK (biochemical pActivity 6.3)
TOYOCAMYCIN: ADK (biochemical pActivity 6.51); HSPA8 (biochemical pActivity 4.04); DOT1L (biochemical pActivity 4.36)
PD005388: ADK (biochemical pActivity 7.94; cellular pActivity 7.17)
GP515: ADK (biochemical pActivity 8.4)
GP-3269: ADK (biochemical pActivity 8.82; cellular pActivity 6.87)
GP-683: ADK (biochemical pActivity 9.3)
PD195009: ADK (covalent)
A134974: ADK (inhibitor; biochemical pActivity 10.2); MTOR (cellular pActivity 4.93)
PD005660: ADK (inhibitor; biochemical pActivity 8.05; cellular pActivity 7.64)
PD133182: ADORA1
GW-493838: ADORA1 (agonist, modulator; drug target)
PENECA: ADORA1 (agonist; biochemical pActivity 6.2; cellular pActivity 6.25); ADORA2A (agonist; biochemical pActivity 6.2; cellular pActivity 6.21); ADORA3 (agonist; biochemical pActivity 8.2; cellular pActivity 8.21)
